Organism: Xenopus laevis
Source: Gene Ontology annotations
Aspect: molecular function
Evidence codes: IEA electronic annotation

Genes annotated directly (3):
- kiaa1456l.L (kiaa1456 like L homeolog): enables, IEA
- trmt9b.L: enables, IEA
- trmt9b.S: enables, IEA

Further genes annotated to more specific terms (18):
alkbh8.S mettl1.L mettl6.L mettl6.S nsun2.S trmt1.L trmt1.S trmt10a.L trmt10b.S trmt10c.L trmt10c.S trmt1l.S trmt2a.L trmt2a.S trmt44.L trmt5.L trmt61a.L trmt61b.L

GO term: tRNA methyltransferase activity
Catalysis of the transfer of a methyl group from a donor to a nucleoside residue in a tRNA molecule. The methyl group can be transfered to the nucleobase or to the ribose group of the nucleoside.
Identifier: GO:0008175
Parent terms: is a RNA methyltransferase activity; is a catalytic activity, acting on a tRNA
Child terms with annotated genes: tRNA (uridine) methyltransferase activity (4); tRNA (guanine) methyltransferase activity (9); tRNA (adenine) methyltransferase activity (4); tRNA (cytidine) methyltransferase activity (3)
